# homogentisate 1,2-dioxygenase activity

Organism: Gallus gallus
Source: Gene Ontology annotations
Aspect: molecular function
Evidence codes: IBA biological aspect of ancestor; IEA electronic annotation

Catalysis of the reaction: homogentisate + O2 = 4-maleylacetoacetate + H+.

Genes annotated directly (1):
- HGD (homogentisate 1,2-dioxygenase): enables, IEA; IBA

Identifier: GO:0004411
Parent terms: is a oxidoreductase activity, acting on single donors with incorporation of molecular oxygen, incorporation of two atoms of oxygen
